Organism: Homo sapiens
Source: Alliance of Genome Resources disease annotations
Evidence codes: IAGP association of genotype and phenotype; IEA electronic annotation

Associated genes (5):
- ATP7A (ATPase copper transporting alpha): implicated via orthology, IEA based on ATP7 (Dme)
- ATP7B (ATPase copper transporting beta): implicated via orthology, IEA based on ATP7 (Dme)
- DTNBP1 (dystrobrevin binding protein 1): implicated via orthology, IEA based on Dysb (Dme)
- TRPM6 (transient receptor potential cation channel subfamily M member 6): implicated, IAGP PMID:12032568
- BLOC1S1 (biogenesis of lysosomal organelles complex 1 subunit 1): implicated via orthology, IEA based on Blos1 (Dme)

Further genes annotated to more specific terms (65):
- ALAD (aminolevulinate dehydratase)
- ALAS2 (5'-aminolevulinate synthase 2)
- ALPG (alkaline phosphatase, germ cell)
- ALPI (alkaline phosphatase, intestinal)
- ALPL (alkaline phosphatase, biomineralization associated)
- ALPP (alkaline phosphatase, placental)
- AMELX (amelogenin X-linked)
- AMELY (amelogenin Y-linked)
- ANXA5 (annexin A5)
- B2M (beta-2-microglobulin)
- BGLAP (bone gamma-carboxyglutamate protein)
- BMP2 (bone morphogenetic protein 2)
- BTRC (beta-transducin repeat containing E3 ubiquitin protein ligase)
- CACNA1S (calcium voltage-gated channel subunit alpha1 S)
- CASR (calcium sensing receptor)
- CLCN5 (Cl-/H+ antiporter 5)
- CLDN16 (claudin 16)
- CLDN19 (claudin 19)
- CNNM2 (cyclin and CBS domain divalent metal cation transport mediator 2)
- CP (ceruloplasmin)
- CYP27B1 (cytochrome P450 family 27 subfamily B member 1)
- DMP1 (dentin matrix acidic phosphoprotein 1)
- EGF (epidermal growth factor)
- FAM111A (FAM111 trypsin like peptidase A)
- FAM20C (FAM20C golgi associated secretory pathway kinase)
- FBXW11 (F-box and WD repeat domain containing 11)
- FGF23 (fibroblast growth factor 23)
- FTH1 (ferritin heavy chain 1)
- FXYD2 (FXYD domain containing ion transport regulator 2)
- GNA11 (G protein subunit alpha 11)
- GNAS (GNAS complex locus)
- GNAS-AS1 (GNAS antisense RNA 1)
- GPHN (gephyrin)
- HAMP (hepcidin antimicrobial peptide)
- HFE (homeostatic iron regulator)
- HJV (hemojuvelin BMP co-receptor)
- HMGCR (3-hydroxy-3-methylglutaryl-CoA reductase)
- HMOX1 (heme oxygenase 1)
- KCNE3 (potassium voltage-gated channel subfamily E regulatory subunit 3)
- KCNJ2 (potassium inwardly rectifying channel subfamily J member 2)
- LOX (lysyl oxidase)
- MOCS1 (molybdenum cofactor synthesis 1)
- MOCS2 (molybdenum cofactor synthesis 2)
- MOCS3 (molybdenum cofactor synthesis 3)
- OSGEP (O-sialoglycoprotein endopeptidase)
- PHEX (phosphate regulating endopeptidase X-linked)
- PSTPIP1 (proline-serine-threonine phosphatase interacting protein 1)
- PTH (parathyroid hormone)
- PTHLH (parathyroid hormone like hormone)
- RRAGD (Ras related GTP binding D)
- SCN4A (sodium voltage-gated channel alpha subunit 4)
- SCNN1B (sodium channel epithelial 1 subunit beta)
- SLC30A10 (solute carrier family 30 member 10)
- SLC31A2 (solute carrier family 31 member 2)
- SLC34A1 (solute carrier family 34 member 1)
- SLC34A3 (solute carrier family 34 member 3)
- SLC39A14 (solute carrier family 39 member 14)
- SLC39A4 (solute carrier family 39 member 4)
- SLC40A1 (solute carrier family 40 member 1)
- SMPD1 (sphingomyelin phosphodiesterase 1)
- STX16 (syntaxin 16)
- TF (transferrin)
- TFR2 (transferrin receptor 2)
- TNF (tumor necrosis factor)
- TUBB1 (tubulin beta 1 class VI)

Disease: metal metabolism disorder
An inherited metabolic disorder that involves metabolic disturbances in the processing or distribution of dietary minerals.
Identifier: DOID:896
Synonyms: inborn metal metabolism disorder; Metal Metabolism, Inborn Error; Metal Metabolism, Inborn Errors
Parent terms: is a inherited metabolic disorder
Child terms with annotated genes: acrodermatitis enteropathica (1); atransferrinemia (1); primary hypomagnesemia (8); hypermanganesemia with dystonia (2); autosomal dominant hypocalcemia (7); molybdenum cofactor deficiency (4); occipital horn syndrome (2); familial periodic paralysis (6); hypophosphatasia (4); Menkes disease (5); hemochromatosis (12); pseudohypoparathyroidism (4); Wilson disease (8); Hyperzincemia and Hypercalprotectinemia (1); Familial Hypophosphatemia (7)
